# Secondary Adrenal Insufficiency

Organism: Homo sapiens
Source: DisGeNET, all sources
Class: Disease or Syndrome

Score 0.3 or more (1):
NFKB2

Score 0.1 to 0.3 (8):
POMC IARS2 BRAF CTNNB1 GLI3 PCSK1 RBM28 RALGAPB

Score below 0.1, mostly text-mined (11):
CETP CRH CRHR1 GCG NHS SERPINE1 SERPINB2 SSTR5 TBX19 ADIPOQ HT

UMLS: C0948387
